Organism: Bos taurus
Source: Gene Ontology annotations
Aspect: biological process
Evidence codes: IEA electronic annotation; ISS sequence or structural similarity

Genes annotated directly (4):
- PRMT5 (protein arginine methyltransferase 5): involved in, IEA; ISS
- SETX (senataxin): involved in, IEA
- SMN2 (survival of motor neuron 2, centromeric): involved in, ISS
- TTF2: involved in, IEA

Further genes annotated to more specific terms (23):
CAVIN1 E1BAB2 G3N2I6 LIPE LOC112445820 MAZ MTERF2 PCF11 POLR1C POLR1H POLR2A POLR2E POLR2H POLR2K POLR2L POLR3B POLR3C POLR3D POLR3E POLR3F POLR3K SSU72 XRN2

GO term: DNA-templated transcription termination
The completion of transcription: the RNA polymerase pauses, the RNA-DNA hybrid dissociates, followed by the release of the RNA polymerase from its DNA template.
Identifier: GO:0006353
Synonyms: DNA-dependent transcription, termination; DNA-templated transcription, termination; termination of DNA-dependent transcription; termination of transcription, DNA-dependent
Parent terms: is a RNA biosynthetic process; part of DNA-templated transcription
Child terms with annotated genes: termination of RNA polymerase I transcription (3); termination of RNA polymerase II transcription (7); termination of RNA polymerase III transcription (11); termination of mitochondrial transcription (2)
